Organism: Homo sapiens
Source: ChEA3, ARCHS4 co-expression library
Content: the 300 genes whose expression follows the factor's most closely across public RNA-seq samples

Co-expressed genes (300):
PILRB, TMEM259, CPSF1, LENG8, SNRNP70, GIGYF1, WASH6P, CLASRP, KIFC2, ARFGAP1, TAF1C, RHPN1, KAT2A, MAPK8IP3, RHOT2, ACAP3, WASH2P, RECQL4, FAM193B, SH3GLB2, EME2, TELO2, ANAPC2, HDAC10, CRACR2B,
ATN1, SRRM2, ZMIZ2, CIZ1, CCNL2, DUS1L, INPPL1, SYMPK, ATXN2L, SF3A2, ACIN1, PRRC2A, MAN2C1, GLI4, NSUN5P1, PTOV1, CHTF18, ACADVL, MOGS, AKAP8L, SCRIB, NPIPA1, MTA1, PRKCSH, ENGASE,
SGSM2, DCAF15, ATP13A1, BAG6, TUBGCP6, MIB2, SUGP2, MZF1, NEURL4, KMT2B, LZTR1, WASH7P, INTS1, PPP1R12C, REPIN1, HSF4, RGL2, CLCN7, TSC2, HAGHL, CDK5RAP3, VARS1, HDAC7, MLLT6, KLHL17,
DDX11, INO80E, MICALL2, PBX2, RABL6, TMEM94, FBRSL1, CAPN15, SRRT, EML3, FASTK, DNM2, PIEZO1, PPP1R16A, ABCA7, ZFTRAF1, MAN2A2, NDOR1, ZDHHC8, BTBD2, TLE5, MINK1, ZNF598, TYK2, MED15,
XAB2, TNK2, B4GALNT4, INTS11, POLRMT, PLCG1, CIC, PTPN23, SREBF2, SSBP4, SKIC2, DVL1, VARS2, MLLT1, LDB1, ILF3, LHFPL7, U2AF2, PLXNB1, ADAMTS14, WDR6, ZSWIM8, ZNF512B, LONP1, SYNGAP1,
IDUA, UBALD1, PPP6R1, NUP210, ZNF865, DAZAP1, CHERP, FUS, NOXA1, CUL7, PFKL, E4F1, PABPN1, PRR12, EDC4, REXO1, OPLAH, SLC2A4RG, LMF2, NBEAL2, PRAME, SLC25A29, PCNX3, PPIL2, SH2B1,
NOC2L, GRK2, CSNK1D, ULK1, GGA3, DENND4B, WASH3P, SLC35E2B, ARRDC1, PHF19, CABIN1, CLUH, GOLGA8A, ZNF276, MT-ND4, CPNE7, RNF44, TRMT2A, MEN1, TAOK2, DPP7, RAB11FIP3, PGGHG, SLC6A8, SNAPC4,
TNPO2, CIRBP, MROH1, ZBTB7B, TEPSIN, POM121, INTS3, STK11, SNRPA, FZR1, POLE, ABCB10P4, BOP1, AHSA2P, OGFR, LRFN4, ULK3, SF1, USP20, LAMA5, PI4KAP2, SMG5, PABPC1L, DMPK, PKD1P1,
HIRA, SREBF1, MED25, GSK3A, ADAM15, SLC75A1, POLD1, DGKZ, MYO15B, KDM5C, ELL2P4, PNPLA7, TMC6, TNRC18, GDI1, ARHGAP4, RAVER1, ARHGEF1, SCNN1D, MAZ, PKN1, CPSF7, RFNG, TMEM63A, CSNK1G2,
CNOT3, FBRS, CENPT, SLC38A10, D2HGDH, PKD1, NELFB, PARP10, CLK2, CAD, SPPL2B, DCAF8, ARHGEF2, TRAF7, CHD3, HSF1, RNF40, NPDC1, WASH5P, HERC2P2, WDR90, LZTS2, ATXN7L3, ERF, FAAP100,
FHIP2B, RXRB, PRPF19, TRMT1, RTEL1, EHMT2, USP19, PPP1R9B, DVL3, LMNTD2, PCED1A, SART1, NUP214, UPF1, PLA2G6, GAK, UBTF, RING1, SH3BP5L, AKT1, KMT2D, PIDD1, CDK10, GCN1, AMH,
SAP25, FAM178B, UBQLN4, THOP1, RPL23AP42, ANO9, SBF1, MAST2, ABHD17A, MBD6, ADAMTSL4, MROH6, NPEPL1, HNRNPL, CUL9, ATAD3A, GIT1, PEX6, TRAP1, SCAF1, ANO8, DOT1L, SBNO2, DHX34, FBXL19

Transcription factor: ZNF692 (zinc finger protein 692)
